Gene list: regulation of very-low-density lipoprotein particle remodeling
Species: Homo sapiens
Database: Harmonizome dataset GO Biological Process Annotations 2023
Description: Any process that modulates the rate, frequency or extent of very-low-density lipoprotein particle remodeling. Very-low-density lipoprotein particle remodeling is the acquisition, loss or modification of a protein or lipid within a very-low-density lipoprotein particle, including the hydrolysis of triglyceride by hepatic lipase or lipoprotein lipase and the subsequent loss of free fatty acid. (Gene Ontology, GO_0010901)
Link: http://amigo.geneontology.org/amigo/term/GO_0010901
Set type: biological process
Association: gene-biological process associations from curated gene annotations
Measurement: association by literature curation

Genes (6):
- APOA1 (apolipoprotein A1)
- APOC3 (apolipoprotein C3)
- APOA5 (apolipoprotein A5)
- APOC2 (apolipoprotein C2)
- NR1H4 (nuclear receptor subfamily 1 group H member 4)
- APOA2 (apolipoprotein A2)
